Relations of Homo sapiens SPTB in curated interaction databases, through Pathway Commons

SPTB interacts with ABCF3 (BioGRID) [PMID 33961781]; ACE2 (BioGRID) [PMID 34709727]; ACOT6 (BioGRID) [PMID 33961781]; ACTB (DIP/BioGRID) [PMID 9679146, 12044158]; ADD1 (BioGRID/HPRD) [PMID 8663089, 9679146]; ANK1 (BioGRID) [PMID 2141335]; ANK2 (HPRD) [PMID 14593108]; ANLN (BioGRID) [PMID 31586073]; AP1G1 (HPRD) [PMID 10477754]; APP (IntAct) [PMID 32814053]; BCAM (IntAct) [PMID 23219802]; BLOC1S5-TXNDC5 (BioGRID) [PMID 33961781]; BOLA1 (BioGRID) [PMID 33961781]; BSG (BioGRID) [PMID 34709727]; BTF3 (BioGRID) [PMID 33644029]; C10orf53 (BioGRID) [PMID 33961781]; CABP4 (BioGRID) [PMID 33961781]; CDK9 (BioGRID) [PMID 33961781]; CDKN2AIPNL (BioGRID) [PMID 33961781]; CFH (BioGRID) [PMID 34943047]; CHMP4B (BioGRID) [PMID 31586073]; CHMP4C (BioGRID) [PMID 31586073]; CHTOP (BioGRID) [PMID 33961781]; CIT (BioGRID) [PMID 31586073]; CLEC4E (BioGRID) [PMID 34709727].
SPTB interacts with CLSTN2 (BioGRID) [PMID 33961781]; CPLX4 (IntAct/BioGRID) [PMID 28514442, 33961781]; CRP (IntAct/BioGRID) [PMID 28514442, 33961781]; CSRP3 (HPRD) [PMID 10751147]; DIDO1 (BioGRID) [PMID 33961781]; DMTN (HPRD) [PMID 8341682]; ECT2 (BioGRID) [PMID 31586073]; ENO3 (IntAct/BioGRID) [PMID 23414517]; EPB41 (DIP/BioGRID/HPRD) [PMID 7673158, 12044158]; EPB41L2 (DIP) [PMID 12044158]; EPB41L3 (DIP) [PMID 12044158]; FAM107A (BioGRID) [PMID 33961781]; FLOT1 (IntAct) [PMID 23219802]; FLOT2 (IntAct) [PMID 23219802]; FTSJ3 (BioGRID) [PMID 33961781]; FURIN (BioGRID) [PMID 34709727]; GAN (BioGRID) [PMID 26460568]; GARS1 (BioGRID) [PMID 33961781]; GLB1L2 (IntAct/BioGRID) [PMID 28514442, 33961781]; HNRNPL (BioGRID) [PMID 28611215]; HUWE1 (IntAct/BioGRID) [PMID 30021884]; ICAM4 (IntAct) [PMID 23219802]; IFITM1 (BioGRID) [PMID 34709727]; IL13 (BioGRID) [PMID 33961781]; KIF14 (BioGRID) [PMID 31586073].
SPTB interacts with KIF20A (BioGRID) [PMID 31586073]; LSM5 (BioGRID) [PMID 22939629]; MAPT (HPRD) [PMID 6743699]; MRPL38 (IntAct/BioGRID) [PMID 28514442, 33961781]; MTFR2 (BioGRID) [PMID 33961781]; MTURN (BioGRID) [PMID 33961781]; NCAM1 (BioGRID/HPRD) [PMID 12743109, 23061666]; NMNAT3 (IntAct/BioGRID) [PMID 28514442, 33961781]; NRIP1 (IntAct) [PMID 35914814]; OR13C5 (BioGRID) [PMID 33961781]; PAPOLG (BioGRID) [PMID 33961781]; PDLIM7 (IntAct) [PMID 28514442]; PRC1 (BioGRID) [PMID 31586073]; RAB40AL (IntAct/BioGRID) [PMID 26186194, 28514442, 33961781]; RASA3 (BioGRID) [PMID 22939629]; RHOD (IntAct/BioGRID) [PMID 26186194, 28514442, 33961781]; RNF145 (BioGRID) [PMID 33961781]; RPL30 (IntAct/BioGRID) [PMID 30021884]; RPRD2 (BioGRID) [PMID 33961781]; SERPINB4 (BioGRID) [PMID 33961781]; SH2D2A (IntAct/BioGRID) [PMID 25814554]; SLC14A1 (IntAct) [PMID 23219802]; SLC2A1 (IntAct) [PMID 23219802]; SLC40A1 (IntAct) [PMID 23219802]; SLC4A1 (IntAct) [PMID 23219802].
SPTB interacts with SLC8A1 (HPRD) [PMID 14593108]; SLU7 (BioGRID) [PMID 33961781]; SNAPIN (IntAct/BioGRID) [PMID 23414517]; SOX2 (BioGRID) [PMID 34732716]; SPTA1 (IntAct/DIP/BioGRID/HPRD) [PMID 1634521, 8226774, 12044158, 12820899, 20197550, 23219802 and 1 more]; SPTAN1 (IntAct/BioGRID/HPRD) [PMID 9890967, 12820899, 14593108, 17607528]; STAT1 (IntAct/BioGRID) [PMID 25814554]; STOM (IntAct) [PMID 23219802]; TMPRSS2 (BioGRID) [PMID 34709727]; TMPRSS4 (BioGRID) [PMID 34709727]; TOP3B (BioGRID) [PMID 34709727]; TULP3 (IntAct/BioGRID) [PMID 23414517]; TXNDC5 (IntAct/BioGRID) [PMID 26186194, 28514442]; VIRMA (BioGRID) [PMID 29507755]; YARS2 (BioGRID) [PMID 33961781]; YWHAQ (BioGRID) [PMID 15161933]; ZBTB12 (IntAct/BioGRID) [PMID 28514442, 33961781].
SPTB is in a complex with SPTA1 (IntAct) [PMID 12820899, 14681455, 20197550].